Gene set: PADI4-21655091-MCF7-HUMAN
Species: Homo sapiens
Database: Harmonizome dataset ChEA Transcription Factor Binding Site Profiles
Study: PMID:21655091
Set type: transcription factor binding site profile
Association: gene-transcription factor binding site profile associations from low-throughput or high-throughput transcription factor functional studies
Measurement: association by data aggregation

Genes (1028):
ZBTB12, FBXO36, GABPA, BCL11B, DEFB103A, ELP5, SERTAD4, SLC27A2, ZSCAN31, H3C2, TRIM37, DIDO1, KYAT3, BCL2L12, SNAPC5, WDR46, TSFM, COG5, FMC1, DPH3, CENPO, ATP5MC1, GOLGB1, CYB5D1, PPP1R12A,
SYNE4, FBXW11, TMEM230, UAP1, SLC35A4, PARP8, ANG, SPICE1, MAB21L3, IL20, CXCR5, CHD3, LARP7, POGK, VEZT, KNTC1, POLG2, UBR2, NKIRAS1, STC2, MTARC1, CSTF1, AIDA, PSMC5, METTL4,
POLR1A, CCNK, FAM43A, TRIM39, KDM3A, RAD51AP1, STK40, EEF2, TMEM80, CYSTM1, ZCWPW1, ZNF250, SMG5, SLC45A2, FAM216B, STK36, RNF5, RPS16, TARS1, CCDC47, ARSK, SPAG9, KCNJ1, WWP1, NRAS,
ZC3H10, NTAQ1, KCNT2, FYTTD1, FAM227B, RAB13, ARHGAP11A, BCAS1, POLR1H, GTF2F2, SF3B5, CHD8, GCKR, RHOBTB3, PPWD1, CISD1, LSR, CLN3, YIPF5, NBPF10, CEP72, RTL9, PRPF4, CHP1, NFE2L1,
MTRFR, CFAP65, MPZL3, SKP2, DEDD, RNF11, POLR1G, ZNF646, SALL4, AAMP, DMXL2, AGBL5, VAMP3, CSAD, RABGAP1L, ZC3H7A, C18orf54, ZDHHC5, HNRNPL, DHX38, EIF2B5, INTS12, ZNF112, SIRAL1, CDK5,
LCA5L, MICA, KDM4B, TBC1D19, NOS1AP, IFT172, FRY, SLC26A5, SNX33, PSMA3, MAPKAPK5, PPM1D, SUGT1, SAMTOR, HNRNPA1, ERCC4, PEX5, ISCA2, DTWD1, GAN, GABPB1, TNFRSF19, ZNF830, SGPL1, AP5M1,
SMG7, ATP6V1A, HIGD2A, S100PBP, UBA1, DOK5, SHC1, CSNK1G3, OARD1, DHFR2, H1-3, PERP, UFM1, PSME3, GLYATL2, RBBP5, TNRC6B, SLX1A, HCN3, CCNG2, NRDE2, USP21, AZIN1, CMSS1, DDX49,
WDR20, CD7, ADPGK, PTCH1, PSMD3, KDM2B, FOXA1, CALCOCO1, MRPL2, SEPSECS, HSPA1B, SCFD2, ABCA4, APLP2, NUF2, CCDC149, SP3, CROT, CALM2, NUCKS1, NUP153, TIMM8B, THAP2, STAG3L3, GRK3,
DDX23, ADAR, OAS3, IFT74, APEX1, GAR1, EMC7, ST8SIA4, PGGT1B, ACO2, FAM47A, MYT1, FBXO38, COX7A2L, DNAAF10, LIMS3, MYC, USP5, NPHP3, NDUFB6, VPS13B, SHMT2, RABIF, GET3, KDM5C,
MTFR1, ODAD4, FRG1, H4C15, FASTKD1, INVS, DXO, IFT20, PRKAG1, PSMA2, CXCL9, VWA3B, UBQLN1, INPP4A, CCDC191, PTMA, ALOXE3, AHR, SLC25A46, AKT1S1, CCDC85B, ATF7, USP32, HOXC12, ANAPC13,
CACNA1C, TRIAP1, PMEL, ADD3, ZNF79, STS, SERF1A, RSL24D1, TENT5C, PTGS2, TUBGCP5, RNF43, WDR75, SORL1, NLRP11, ZFP36L1, ALDH3B2, RGPD6, ZNF763, HSP90B1, IFT70B, PPM1B, WBP4, NDUFV1, RALBP1,
FAM13A, SRPRA, SRSF11, VPS52, KIF20B, ZBTB4, ARID4A, LIN52, PDHA1, SNRPD2, KIAA1143, BRD2, MUCL3, ARMC1, HMGCS2, ORC1, SERINC3, HSPH1, DZIP3, TUBGCP6, SMC3, SCARB2, MRPL33, ZHX3, DAZAP2,
USP9X, SPRED2, TSLIG1, NCOA3, ALG10B, TRAPPC2, HIPK1, PLCXD2, TIGD2, SPANXC, EEF2KMT, MAT2A, CLDN4, SENP1, OR4F6, RRM2B, AADAC, TOMM70, BMP7, OLFML3, TMTC2, SF1, LINS1, CLPTM1, PQBP1,
SIAE, ITPRID2, POLR3F, RETSAT, XG, SCYL3, EDEM3, SRP54, TMPRSS3, PDCD11, INTS9, TRERF1, CNOT2, ZNF300, TSGA10, POLR1C, MIA2, PDCD10, SPRR2D, FDXR, HDAC6, CAB39L, CFAP68, HACL1, GNS,
TMEM69, FAM53B, TMEM67, COPS7A, XRCC5, POLR2A, BRD8, DORIP1, MMP16, BABAM1, WDR4, BANF1, SAXO2, TMEM205, BOD1, IL36R, HIBCH, UBXN4, SLC26A7, STXBP4, ZFP30, ASAH1, LYSMD4, ARHGAP5, SOCS4,
BSDC1, BABAM2, SEC24B, AK2, THYN1, ALS2, RNF6, H2BC11, CSDE1, SKIC2, CDC123, HMGN4, CLXN, UBE2D3, ESF1, FOXN3, TARBP2, H2AC21, GPALPP1, NOTCH2, C2orf76, INTS4, EIF3B, TNR, AGPAT1,
RAB3C, DAPK3, SPSB4, CDK17, HMGN2, PNRC2, H2AC15, UGT1A9, LIN7A, MCC, FKBP14, CEP350, DHX57, SPMIP5, NEDD4L, SPECC1, DDX42, MBOAT7, TMEM128, NEURL2, RAPGEF3, CCDC59, RPL9, NEK1, VIPAS39,
RSRC2, IK, DDX5, LCA5, NAPG, H2AC25, PAN2, HPS5, DNAJB11, PPP1R10, STK4, RANBP3L, MT2A, KBTBD8, RASSF3, RAB10, MAGEA2, ARHGAP24, KLHL20, ZCCHC9, TRIM24, RNF128, TADA3, CACYBP, LDAH,
ING4, TUBA1A, CA5B, RRM2, TMEM63A, AREL1, TUT1, EIF2S1, BRINP3, EDN1, IGFN1, TSEN15, RPL27A, PA2G4, FTO, HMGCR, ANKRD13A, NFKBIA, CEP152, CDC50A, EIF2A, IDE, ZNF432, PDE4DIP, PPP1R11,
GLIPR1, EXOSC5, PHF5A, RAB11A, XPNPEP3, LYRM7, COX7A2, CORO1C, TNFAIP1, CHD6, ZFAND3, EIF4A2, PLEKHG2, SDHD, DHRS4, KLHL28, MB21D2, MAD2L1BP, TARP, UBE4A, GATB, DCAF16, KCTD10, SYVN1, CAMKMT,
EFCAB3, AURKA, BTG2, THBS3, ISY1, EAF2, WTAP, PPFIBP1, OR4C3, TYW3, CAPRIN1, OR8B12, SPNS1, ZNF384, DRC5, MOB4, GMPR2, DDIT3, RACGAP1, LONP1, TP53RK, NEDD9, PPRC1, H2AC20, TAX1BP1,
ANKRA2, DDIAS, ATP5MG, ZBTB22, RBM25, VMP1, ZNRD2, NUDT16, DUS4L, TBC1D31, H2BC5, RAB30, UBE2W, FKBP3, MOSPD2, IVNS1ABP, SPC25, DGUOK, FAM86B1, LEO1, ODR4, FANCD2, CITED2, XCL2, POLR2M,
PEF1, AIFM1, YY1AP1, RPL28, ENPP4, HNRNPA2B1, PKN2, FAM161A, FLG2, RPS8, KLHL5, NFYC, RO60, GPN1, EXOC6, C12orf57, CHD4, TOP3A, TXNDC12, WDR5B, TIMM21, CMC2, PES1, HCCS, DOCK4,
PIGM, MGME1, LIG1, PTDSS1, GREB1, MLH1, SPHK2, ZNF260, SFR1, CPNE1, ODAM, SLC25A19, CLTC, CCDC90B, ZNF566, CFDP1, MKLN1, NUDT5, C2CD2L, MBIP, WBP11, ACTR1A, DDIT4, PEX11B, PCNX1,
KNL1, MRPL50, ACADS, ZDHHC23, CDC7, CPOX, PPP4R3B, AP1S2, NAP1L1, PEX16, BASP1, DIP2C, AHI1, MRPL46, QPCT, RNF2, RNF121, HMMR, RTRAF, GDPD1, CPB2, DRD3, KBTBD6, WSB2, CFAP418,
RNFT2, SYMPK, TRIM62, VPS45, HGD, ZNF322, MZF1, TRMT10A, OS9, TEX10, BMAL2, LEKR1, GSPT1, UQCRQ, POLR3GL, TFAM, SLC7A4, ADGRV1, MPZL2, MEIS1, SNHG29, RCN2, TBK1, TOGARAM1, BZW1,
ZNF284, PIGF, DNAAF11, PTGES3, ZNF436-AS1, TMEM125, PTGER4, GINS1, YPEL5, TMOD4, C1D, H1-4, BRCA1, CIART, ZNF613, MAN2A2, ATG3, ERGIC2, EWSR1, PDIK1L, ZNF449, GFPT1, H2AB1, WDR7, GSK3B,
HTN3, DCAF11, ARHGAP32, RNF139, PLD1, NOL8, SNRPA, MAST2, TOB1, H2BC21, GLRX, PXMP2, ANXA2R, PHF14, GDAP2, FAF2, GOLIM4, ARHGAP31, OPA1, KDM3B, PAPOLG, ATG101, RPS17, SPANXB1, EMSY,
NTNG1, UBE2Q1, BLVRA, UFD1, ZNG1C, PSMA1, FGFR1OP2, ANKRD12, QPCTL, FTSJ1, OR52B4, STAMBPL1, GJA5, CCDC146, CLINT1, COX6C, POLD4, PPHLN1, EPHB3, FTSJ3, OXR1, MRPL13, ZFYVE1, ABHD17AP1, NUP205,
KIAA0232, CCNH, GOSR1, DUT, ATP5PO, OSTF1, PLA2G4A, SOCS5, WASF3, SETD1A, PRR3, RBM34, AKAP13, TAF15, VPS4B, LRCH1, UBL3, KCMF1, GKAP1, BRIP1, PDE4D, SRSF1, PRDX1, NFS1, PLEKHG3,
SNAPC1, KRTAP23-1, EXOSC7, H2AC19, NXF2B, GPR108, WFDC2, MED20, SLX4IP, CCDC51, MEIOB, HSCB, SIX1, DEFB115, CLDND1, ZC3H3, XRRA1, UBE2M, FIBP, OR4F3, RFT1, ZMYND8, THAP9, FAM217B, SP1,
CNOT9, INO80B, PCDHGA5, C12orf60, SLC3A2, ORMDL2, KCNV1, OR6C65, FANCM, EEF1A1, POLQ, EAF1, CEP162, TTI1, AFP, UTP3, FARP2, RRS1, AASDHPPT, SMARCAL1, ENY2, FAM86C1P, ZDHHC12, DNAJC19, ARHGEF6,
UXT, CIC, ZNF576, TAFA2, NDUFS1, KMT2C, CALD1, TIMELESS, TMED1, OR4F21, HNRNPC, BAG6, CDC25B, RECQL5, SLC25A32, FOSL2, ENPP5, PIK3R3, PIP5K1A, FAF1, EEPD1, MRPL49, BLNK, ZNF706, MITF,
SF3B6, MBNL1, EIF3E, LTA4H, UQCRB, UEVLD, COX11, DKK1, CATSPERD, ESRP2, MAGEH1, SIN3A, ZNF322P1, CRISP3, BCAS3, LACC1, RBM15, USP38, HSPA8, PNN, MRPL24, NFKBIZ, TMEM121, BAGE, MADD,
ESR1, SSBP2, ENOX2, FIZ1, ATG13, KBTBD3, SNRPD3, PEX13, C14orf119, BAZ2A, KRR1, PHF12, ATAD2, IDH3B, TMTC3, FAM110B, TMEM65, TSACC, DENR, TCAF2, FILIP1, CREB3, HBP1, MARK2, WNT2B,
PPME1, RPL7L1, MYADM, PWP1, STK11IP, TSPAN31, ESRP1, ARF3, REG4, N4BP2L2, HNRNPK, KAZALD1, SETD2, SCAND3, SKA2, USP15, LIMK2, EPM2AIP1, HMBOX1, H2AC11, METTL13, TTC21B, CPS1, TMPO, EPB41L1,
NOL11, VEZF1, DSE, PGM2L1, PFKFB1, KLK13, WDR73, ZFC3H1, NABP1, RAPGEF6, TRPM7, ATRIP, C19orf48P, KDM5A, SLC13A4, LAPTM4A, METTL1, NUFIP2, DNAAF19, STARD13, SUN3, RIOK2, BLOC1S6, COQ5, SQLE,
SHQ1, PARK7, DYRK2, UBE2N, BLZF1, MTMR11, ARHGAP11B, DPAGT1, PSMB5, POLR3B, TGIF1, LMCD1, TMEM59, PHC1, ALDH6A1, MCEE, GPHRB, GOLGA5, ZSCAN2, BHLHE41, STK17B, CRYZL1, ZNF267, LSG1, USP50,
RAB2B, DPH2, RPS27A, LCP1, SLC37A2, ADSS2, CKS1B, ZNF687, SH2D4A, FBXO33, TRMT5, CHM, KRAS, IWS1, MTMR4, NUMA1, NUP155, ACAD9, CHIA, CALM3, TANK, NR4A3, TNIK, RAD50, GSTA5,
CHAC2, PSG5, NBR1, ABITRAM, G2E3, ELOC, ZC3H13, SART3, SUDS3, SMPD4, AP2M1, TMEM208, SLC25A3, PIKFYVE, JAKMIP2, NXNL2, SERPINI1, RPIA, CDC42SE1, TTC14, PPAT, EHBP1, ELF5, TRIM41, SACM1L,
ENSA, LPIN3, PFAS, TMEM14B, FREM2, AATF, ZFP91, ACSS3, AP4B1, YES1, SLC50A1, C2CD3, PLOD3, IFT80, UGT2B15, ANKRD20A2P, OTUD6B, PI4KB, EHMT2, RHEB, MAGI3, NHLRC3, PRCC, PRMT5, ANKRD42,
NOTCH2NLA, RMND5A, COA4
